Organism: Arabidopsis thaliana
Source: Gene Ontology annotations
Aspect: biological process
Evidence codes: IEA electronic annotation; TAS traceable author statement

Genes annotated directly (2):
- ADK1: acts upstream of or within, TAS PMID:11891238 | involved in, IEA
- ADK2: acts upstream of or within, TAS PMID:11115893 | involved in, IEA

GO term: adenosine salvage
Any process that generates adenosine, adenine riboside, from derivatives of it without de novo synthesis.
Identifier: GO:0006169
Parent terms: is a purine ribonucleoside salvage; is a adenosine biosynthetic process
